# Inh L5-6 Lamp5 Crabp1 (id:322)

Organism: Homo sapiens
Source: Enrichr library HuBMAP ASCT plus B augmented w RNAseq Coexpression
Set type: marker genes of a cell type
Resource: https://hubmapconsortium.github.io/ccf-asct-reporter/

Genes (101):
LAMA2, LTBP1, TGFBR2, COL14A1, PABPC5, FSTL1, PLSCR4, PDGFD, AKT3, FBLN2, ISLR, MYL9, DKK3, CALD1, LBH, ITGB3, LAMA4, MYCT1, LOC105379168, FAT4, MXRA5, CLEC14A, FGF10, IGFBP7, FHL1,
MMP2, PDGFRB, ARMCX2, POSTN, MSRB3, NID2, SERPING1, PTPRM, ANGPTL1, FBN1, ACTA2, FNDC1, VCAN, MFAP4, FBLN5, COL1A2, SSPN, CFH, RCAN2, COL4A1, CYYR1, RECK, COL6A2, CD248, TEK,
PRICKLE1, TAGLN, MOXD1, MEDAG, CTSO, AEBP1, ADGRL4, TSPAN2, LRRC32, SPARC, CDH11, IGFBP3, F2R, CYBRD1, COL5A2, FMOD, MMRN1, BNC2, DDI1, ANGPT1, PDGFRA, ITGA1, VCAM1, LDB2, COL3A1,
FBXL7, LUM, EVC2, DPT, GNG11, PRKG1, NID1, DCHS1, GPX7, MYOCD, SFRP2, PDE3A, RSPO3, PODN, ADAMTS5, KDR, HTRA3, DAB2, C1QTNF5, RBMS3, SFRP1, SGCD, JAM3, PCDH18, C1S,
DCN
